Hemophilia A
Homo sapiens, Enrichr library DisGeNET

Set type: genes associated with a disease
Resource: https://www.disgenet.org

Genes (88):
AAVS1, ABCD1, ABO, ACTB, AK3, ALB, APC, ARTN, BRCA1, C6, CA6, CCND1, CCR2, CCR5, CLTC, CTLA4, CXCR4, DPP4, F10, F2, F3, F5, F7, F8, F9,
FOXP3, FUNDC2, FUT1, G6PD, GH1, GP1BA, GPT, HAP1, HFE, HLA-C, HLA-DRB1, HMOX1, HNF4A, HPSE2, ICOS, IFNA2, IFNG, IFNL3, IKBKG, IL10, IL2, IL2RA, IL4, ISG20, KRT20,
KRT7, LAP, LMAN1, LTF, MIR1246, MS4A1, NFYA, NHS, NT5C2, PC, PF4, POLR1H, POTEF, PRH1, PRH2, PRNP, PROCR, RBM45, RENBP, SCLY, SELP, SELPLG, SEMA6A, SERPINA5, SERPINE1,
SLC4A1, SPRR2A, ST14, TAL1, TFPI, TGFB1, THBD, TNF, TNFRSF11A, TNFRSF11B, VIPR1, VWF, WDHD1
